Organism: Danio rerio
Source: Gene Ontology annotations
Aspect: molecular function
Evidence codes: ISS sequence or structural similarity

Genes annotated directly (1):
- slc39a14 (solute carrier family 39 member 14): enables, ISS

GO term: manganese ion transmembrane transporter activity
Enables the transfer of manganese (Mn) ions from one side of a membrane to the other.
Identifier: GO:0005384
Parent terms: is a transition metal ion transmembrane transporter activity
